# MP_INCREASED_RESPONSE_OF_HEART_TO_INDUCED_STRESS

Organism: Mus musculus
Source: MSigDB 2026.2.Mm, Mammalian Phenotype Ontology

increase in severity of the physiological response of the heart to induced stress such as cardiac hypertrophy due to mechanical pressure overload from aortic banding

Members (56):
- 2500002B13Rik (RIKEN cDNA 2500002B13 gene)
- Abcb10 (ATP-binding cassette, sub-family B member 10)
- Adamtsl3 (ADAMTS-like 3)
- Ank2 (ankyrin 2, brain)
- Apln (apelin)
- Atp2a2 (ATPase, Ca++ transporting, cardiac muscle, slow twitch 2)
- Bub1b (BUB1B, mitotic checkpoint serine/threonine kinase)
- Cand1 (cullin associated and neddylation disassociated 1)
- Casq2 (calsequestrin 2)
- Ccdc51 (coiled-coil domain containing 51)
- Cdk5rap1 (CDK5 regulatory subunit associated protein 1)
- Cmtm3 (CKLF-like MARVEL transmembrane domain containing 3)
- Creg1 (cellular repressor of E1A-stimulated genes 1)
- Dsp (desmoplakin)
- Dusp14 (dual specificity phosphatase 14)
- Emd (emerin)
- Erp44 (endoplasmic reticulum protein 44)
- Fam13b (family with sequence similarity 13, member B)
- Flt1 (FMS-like tyrosine kinase 1)
- Glrx3 (glutaredoxin 3)
- Gpr22 (G protein-coupled receptor 22)
- Hrc (histidine rich calcium binding protein)
- Inpp5f (inositol polyphosphate-5-phosphatase F)
- Itgb3 (integrin beta 3)
- Klf15 (Kruppel-like transcription factor 15)
- Ldb3 (LIM domain binding 3)
- Lrrc25 (leucine rich repeat containing 25)
- Map3k1 (mitogen-activated protein kinase kinase kinase 1)
- Mapk8 (mitogen-activated protein kinase 8)
- Mecp2 (methyl CpG binding protein 2)
- Mir22 (microRNA 22)
- Mlip (muscular LMNA-interacting protein)
- Mtg1 (mitochondrial ribosome-associated GTPase 1)
- Mybpc3 (myosin binding protein C, cardiac)
- Myl2 (myosin, light polypeptide 2, regulatory, cardiac, slow)
- Mylk3 (myosin light chain kinase 3)
- Myoz2 (myozenin 2)
- Nebl (nebulette)
- Nek6 (NIMA (never in mitosis gene a)-related expressed kinase 6)
- Nox4 (NADPH oxidase 4)
- Obscn (obscurin, cytoskeletal calmodulin and titin-interacting RhoGEF)
- Pla2g4a (phospholipase A2, group IVA (cytosolic, calcium-dependent))
- Plce1 (phospholipase C, epsilon 1)
- Plin5 (perilipin 5)
- Ppargc1a (peroxisome proliferative activated receptor, gamma, coactivator 1 alpha)
- Raf1 (Raf1 proto-oncogene, serine/threonine kinase)
- Rassf1 (Ras association (RalGDS/AF-6) domain family member 1)
- Ryr2 (ryanodine receptor 2, cardiac)
- Sod3 (superoxide dismutase 3, extracellular)
- Tbc1d25 (TBC1 domain family, member 25)
- Tcap (titin-cap)
- Tcf25 (transcription factor 25 (basic helix-loop-helix))
- Thbs4 (thrombospondin 4)
- Timm50 (translocase of inner mitochondrial membrane 50)
- Timp3 (tissue inhibitor of metalloproteinase 3)
- Trpm2 (transient receptor potential cation channel, subfamily M, member 2)

Exact source: MP:0004485
